Organism: Bos taurus
Source: Gene Ontology annotations
Aspect: biological process
Evidence codes: IBA biological aspect of ancestor; IEA electronic annotation

Genes annotated directly (3):
- NGFR (nerve growth factor receptor): involved in, IEA
- THBS1 (thrombospondin 1): involved in, IEA
- MMRN2 (multimerin 2): involved in, IBA; IEA

GO term: negative regulation of blood vessel endothelial cell proliferation involved in sprouting angiogenesis
Any process that stops, prevents or reduces the frequency, rate or extent of blood vessel endothelial cell proliferation involved in sprouting angiogenesis.
Identifier: GO:1903588
Synonyms: down regulation of blood vessel endothelial cell proliferation involved in sprouting angiogenesis; down-regulation of blood vessel endothelial cell proliferation involved in sprouting angiogenesis; downregulation of blood vessel endothelial cell proliferation involved in sprouting angiogenesis
Parent terms: is a negative regulation of endothelial cell proliferation; is a regulation of blood vessel endothelial cell proliferation involved in sprouting angiogenesis
Regulates: negatively regulates blood vessel endothelial cell proliferation involved in sprouting angiogenesis
